GO term: mitotic sister chromatid segregation
Species: Candida dubliniensis CD36
Database: Gene Ontology annotations
Description: The cell cycle process in which replicated homologous chromosomes are organized and then physically separated and apportioned to two sets during the mitotic cell cycle. Each replicated chromosome, composed of two sister chromatids, aligns at the cell equator, paired with its homologous partner. One homolog of each morphologic type goes into each of the resulting chromosome sets.
Identifier: GO:0000070
Synonyms: mitotic chromosome segregation
Parent terms: is a sister chromatid segregation; is a mitotic cell cycle process; part of mitotic nuclear division
Child terms with annotated genes: mitotic spindle elongation (4); mitotic chromosome condensation (3); mitotic metaphase chromosome alignment (14); mitotic sister chromatid separation (2); mitotic spindle assembly (8)
Aspect: biological process
Evidence codes: IEA electronic annotation

Genes annotated directly: acts upstream of or within, IEA (4):
CD36_71660 IPL1 MCD1 CD36_46680

Further genes annotated to more specific terms (24):
AFL1, BRN1, BUB1, CD36_10560, CD36_27700, CD36_27820, CD36_32280, CD36_34770, CD36_45000, CDC14, CDC23, CDC28, CDC5, CLB2, CLB4, CMD1, HHT2, HHT21, HTA1, KAR3, NUF2, SPC98, TOP2, TUB4
